Disease: psychotic disorder
Species: Mus musculus
Database: Alliance of Genome Resources disease annotations
Description: A cognitive disorder that involves abnormal thinking and perceptions resulting in a disconnection with reality.
Identifier: DOID:2468
Synonyms: brief reactive psychoses; brief reactive psychosis; psychoses; psychosis; psychotic disorders
Parent terms: is a cognitive disorder; is a Schizophrenia Spectrum and Other Psychotic Disorders
Child terms with annotated genes: X-linked intellectual disability-psychosis-macroorchidism syndrome (1); schizoaffective disorder (1); schizophrenia (215); substance-induced psychosis (84)
Evidence codes: IEA electronic annotation

Associated genes (6):
- Disc1 (disrupted in schizophrenia 1): implicated via orthology, IEA based on DISC1 (Hsa)
- Gdi1 (GDP dissociation inhibitor 1): implicated via orthology, IEA based on GDI1 (Hsa)
- Mt2 (metallothionein 2): marker via orthology, IEA based on MT2A (Hsa)
- Mt3 (metallothionein 3): marker via orthology, IEA based on MT3 (Hsa)
- Nrg1 (neuregulin 1): implicated via orthology, IEA based on NRG1 (Hsa)
- Tph2 (tryptophan hydroxylase 2): implicated via orthology, IEA based on TPH2 (Hsa)

Further genes annotated to more specific terms (279):
Ace, Ache, Actr3, Ager, Agtr1a, Agtr1b, Akt1, Akt3, Ank3, Ankk1, Apoa4, Apol10b, Apol11b, Apol7a, Apol7b, Apol7c, Apol7e, Apol8, Apol9a, App, Arhgap18, Arhgef10, Arpc1a, Arpc1b, Arrb2,
Ash2l, Astn1, Atf2, Atn1, Atp5f1c, Avp, Avpr1a, B3gat2, Bace1, Bax, Bche, Bcl11a, Bcl2, Bdnf, Becn1, Bloc1s1, Brd1, C3, Cabp1, Cacna1d, Cacna1i, Caly, Casp3, Chi3l1, Chl1,
Chrm2, Chrna7, Chst3, ckr, Cldn5, Cnnm2, Cnp, Cnr1, Cntnap2, Comt, Cplx2, Creb1, Crhr1, Csmd1, Csmd3, Csnk2a1, Csnk2a2, Ctnnd2, Ctsc, Cyfip1, Dao, Dio3, Dnmt1, Dnmt3b, Drd2,
Drd3, Drd4, Dtnbp1, Egf, Egfr, Ehmt2, Elfn1, Elk1, Erbb4, Fez1, Fgf1, Foxo4, Foxp1, Foxp2, Frmpd4, Furin, Fyn, Fzd3, Gabrb3, Gabrg2, Gad1, Gad2, Gdnf, Gigyf2, Glul,
Gnas, Got2, Gria1, Gria4, Grik1, Grin1, Grin2a, Grin2b, Grin2d, Grm2, Grm5, Grm8, Gsk3b, Gstm1, Gstm2, Gstm3, Gstm6, Haao, Hc, Hdac2, Hdac4, Hivep2, Hmgb1, Hmox1, Hnmt,
Hps4, Hsd11b2, Hspa1a, Hspa1b, Hspa1l, Htr1a, Htr2a, Htr2c, Igf1, Igf1r, Igfbp7, Il10, Il1b, Il1rn, Il6, Impa2, Ireb2, Itga8, Kcnn3, Kdm1a, Kdm5c, Kif3b, Kif5c, Kmo, L1cam,
Lrp8, Lrrn3, Lrrtm1, Magi2, Man2a2, Map2, Map2k7, Map6, Mapk1, Mapk3, Mat2a, Mbd2, Mbnl1, Mbp, Mdk, Mecp2, Med15, Mir30e, Mir320, mt-Atp6, mt-Nd4, Mthfr, Mtor, Mtr, Ncam1,
Ncdn, Ncstn, Ndel1, Ngf, Nlgn2, Nos1, Notch4, Nr3c1, Nr3c2, Nr4a2, Nrg3, Nrxn1, Ntrk1, Ntrk2, Ntsr1, Opa1, Oprk1, Oprl1, Oprm1, Pafah1b1, Paics, Pak1, Pax6, Pcsk4, Pde4a,
Pde4d, Pdgfrb, Pdyn, Per2, Pik3cb, Pik3cd, Plcb1, Pllp, Pnoc, Pomc, Ppara, Ppm1g, Ppp1r1b, Ppp1r9b, Ppp3ca, Ppp3cb, Ppp3cc, Ppp3r1, Prl, Prodh, Psmb1, Psmc6, Pten, Ptgs2, Rasgrf1,
Rbm12, Reln, Rhoa, Rims1, Rims2, Rims3, Rims4, Rps6ka1, Rtn4r, S100b, Sbno1, Setd1a, Setd7, Setdb1, Shank3, Shmt2, Slc13a2, Slc13a5, Slc18a1, Slc1a1, Slc1a2, Slc25a12, Slc25a27, Slc6a1, Slc6a3,
Slc6a4, Snap25, Snca, Sp4, Srgap3, Srr, Syn2, Syngap1, Taar1, Tamalin, Tap1, Tbp, Tcf4, Tlr2, Tlr4, Tmcc1, Tmcc2, Tmcc3, Tnf, Tnfrsf11b, Tph1, Trpv3, Ube3a, Ufd1, Vwf,
Ywhaz, Zfp521, Zfp804a, Zic2
